Organism: Mus musculus
Source: Alliance of Genome Resources curated wild-type expression (part 7 of 17)
Aspect: anatomical structure
Further genes annotated only to more specific terms: 3832

Genes expressed here, continued:
- Mapk14 (mitogen-activated protein kinase 14): (TS26, western) PMID:12897243; (TS26, western) PMID:12015964
- Rtn4: (TS20, western) PMID:20573699; (TS24, western) PMID:19892785; 5 more
- Borcs6: (TS28, knock-in reporter) PMID:24194600
- Map3k12: (TS26, western) PMID:22798074; (TS25, western) PMID:22798074; 6 more
- Rbm47 (RNA binding motif protein 47): (TS21, RT-PCR) PMID:16033648; (TS27, RT-PCR) PMID:16033648
- Gpx4: (TS21, RT-PCR) PMID:18593884; (TS21, RT-PCR) PMID:16684775; 28 more
- Gjc1: (TS28, northern) PMID:11501764; (TS28, knock-in reporter) PMID:24194600; 4 more
- Grm7: (TS26, western) PMID:28598330; (TS28, western) PMID:25047565; 1 more
- Lrba: (TS26, western) PMID:19723784
- Rnf138: (TS23, RNA in situ) PMID:21267068
- Adam17: (TS22, western) PMID:31455669; (TS21, RNA in situ) PMID:11032903; 5 more
- Tpra1: (TS28, RT-PCR) PMID:15953540
- D11Pas14: (TS28, RT-PCR) PMID:12383505
- Sgsm1 (small G protein signaling modulator 1): (TS28, northern) PMID:17509819
- Sos1: (TS28, northern) PMID:1631150
- Selenom: (TS26, RT-PCR) PMID:21858002
- Glrx3 (glutaredoxin 3): (TS28, knock-in reporter) PMID:24194600; (TS28, northern) PMID:21575136; 1 more
- Cdh11: (TS17, RT-PCR) PMID:19998061; (TS26, RNA in situ) PMID:24952961; 11 more
- Emcn (endomucin): (TS22, RNA in situ) PMID:15582152; (TS24, RNA in situ) PMID:15582152
- Sars1: (TS28, knock-in reporter) PMID:24194600
- Ktn1: (TS28, northern) PMID:8912005
- Brwd1: (TS28, RT-PCR) PMID:12466854; (TS28, northern) PMID:12359327; 3 more
- Syndig1l (synapse differentiation inducing 1 like): (TS28, knock-in reporter) PMID:24194600
- Kcnj5: (TS28, northern) PMID:9073506; (TS28, RT-PCR)
- Lpl: (TS26, RT-PCR) PMID:34248495; (TS24, RNA in situ) PMID:24952961; 4 more
- Dmtn: (TS23, RNA in situ) PMID:21267068
- Tdrkh: (TS27, RT-PCR) PMID:16033648
- Gli3: (TS21, RNA in situ) PMID:24952961; (TS19, RNA in situ) PMID:24952961; 7 more
- Pla2g4a: (TS28, northern) PMID:11313018
- Crk: (TS28, western) PMID:12796778; (TS28, western) PMID:7478571; 5 more
- Insc: (TS28, RT-PCR) PMID:31202927; (TS28, western) PMID:16301171
- Sdc4: (TS28, knock-in reporter) PMID:24194600
- Lnx2: (TS28, RT-PCR) PMID:36674899; (TS28, northern) PMID:11922143
- Uhmk1: (TS27, RT-PCR) PMID:16033648; (TS27, northern) PMID:7724523; 1 more
- Cygb: (TS28, western) PMID:16899760; (TS28, RT-PCR) PMID:16899760; 2 more
- Fgf8: (TS17, RNA in situ) PMID:10079236; (TS17, RNA in situ) PMID:19615442; 12 more
- Pip5k1c: (TS28, knock-in reporter) PMID:24194600; (TS23, RNA in situ) PMID:21267068; 1 more
- Luzp1: (TS26, northern) PMID:18801334; (TS28, western) PMID:18801334; 10 more
- Cdca4: (TS17, RNA in situ) PMID:16546331
- Ptdss1: (TS28, northern) PMID:12361952
- Foxp4: (TS26, RNA in situ) PMID:24952961; (TS24, RNA in situ) PMID:24952961; 6 more
- Cyp4x1: (TS28, RT-PCR) PMID:15752708
- Lmbr1: (TS28, northern) PMID:10945466; (TS28, RT-PCR)
- Fgf11: (TS26, RNA in situ) PMID:10644718; (TS28, RT-PCR) PMID:16470835
- Prss33: (TS28, RT-PCR) PMID:14583634
- Dok2: (TS28, western) PMID:10428862
- Itih3: (TS26, RNA in situ) PMID:24952961; (TS21, RNA in situ) PMID:24952961; 4 more
- Hoxa5: (TS26, RT-PCR) PMID:28363633; (TS26, RNA in situ) PMID:2891502; 2 more
- Elavl3: (TS21, RT-PCR) PMID:16033648; (TS27, RT-PCR) PMID:16033648
- Nipbl: (TS25, RT-PCR) PMID:23920377
- Chd4: (TS28, knock-in reporter) PMID:24194600
- Ptprn: (TS28, northern) PMID:7832766
- Ahdc1 (AT hook, DNA binding motif, containing 1): (TS24, RT-PCR) PMID:25574029; (TS19, RT-PCR) PMID:25574029
- Zbtb21: (TS28, RT-PCR) PMID:12466854; (TS17, RNA in situ) PMID:12466854
- Dnajc14: (TS28, knock-in reporter) PMID:24194600
- Zscan21: (TS28, knock-in reporter) PMID:24194600; (TS28, RNase protection) PMID:1284028; 1 more
- Vstm2a: (TS28, western) PMID:28052263
- Spry3: (TS28, northern) PMID:10498682
- Srsf10: (TS27, RT-PCR) PMID:16033648; (TS19, RNA in situ) PMID:24146773; 2 more
- Slc1a2: (TS19, RNA in situ) PMID:24952961; (TS28, RNA in situ) PMID:24952961; 7 more
- Mrtfa: (TS20, RT-PCR) PMID:25380769; (TS22, RT-PCR) PMID:25380769; 3 more
- Psme3ip1: (TS23, RNA in situ) PMID:21267068
- Mcm2: (TS28, RT-PCR) PMID:15953540; (TS19, RNA in situ) PMID:24146773; 2 more
- Mir214: (TS28, RT-PCR) PMID:20534588
- Bcat1: (TS26, RNA in situ) PMID:24952961; (TS20, RNA in situ) PMID:17150414; 9 more
- Rpl7: (TS28, RT-PCR) PMID:15953540
- Son: (TS23, northern) PMID:9185665; (TS27, northern) PMID:9185665; 5 more
- Ptprf: (TS28, RT-PCR) PMID:19624305
- Clip2 (CAP-GLY domain containing linker protein 2): (TS28, western) PMID:9427243; (TS28, northern) PMID:9427243
- Rxfp1: (TS28, RNA in situ) PMID:24952961; (TS28, knock-in reporter) PMID:15256493; 4 more
- Igkc: (TS28, RT-PCR); (TS28, northern) PMID:9032278
- Psg17: (TS28, RT-PCR) PMID:8618851
- Ywhab: (TS27, western) PMID:34942119; (TS23, western) PMID:34942119; 1 more
- Cep83: (TS23, RNA in situ) PMID:21267068
- Mki67: (TS21, immunohistochemistry) PMID:26443207; (TS21, immunohistochemistry) PMID:20807801; 15 more
- Plod2 (procollagen lysine, 2-oxoglutarate 5-dioxygenase 2): (TS28, western) PMID:16996725; (TS28, immunohistochemistry) PMID:16996725; 2 more
- Ap3s2: (TS28, knock-in reporter) PMID:24194600
- Hspa13: (TS17, RNA in situ) PMID:12466854; (TS28, RT-PCR) PMID:12466854
- Tacc1: (TS22, immunohistochemistry) PMID:16496324; (TS20, immunohistochemistry) PMID:16496324; 1 more
- Arhgap32: (TS27, western) PMID:17663722; (TS23, western) PMID:17663722; 5 more
- Grhl2: (TS21, RNA in situ) PMID:24952961; (TS19, RNA in situ) PMID:24952961
- Itgb4 (integrin beta 4): (TS28, RT-PCR)
- Drd4: (TS28, RT-PCR)
- Pink1os: (TS25, RNA in situ) PMID:20068297; (TS27, RNA in situ) PMID:20068297; 4 more
- Orai2: (TS23, RNA in situ) PMID:21267068
- Oip5os1 (Opa interacting protein 5, opposite strand 1): (TS28, RNA in situ) PMID:29887379
- Hpx (hemopexin): (TS28, RT-PCR) PMID:8579576
- Lypla1: (TS28, knock-in reporter) PMID:24194600
- Lrrc10b: (TS28, RT-PCR) PMID:15830381
- Asf1a: (TS28, knock-in reporter) PMID:24194600; (TS28, RT-PCR) PMID:21987787
- Cnot3: (TS27, western) PMID:21741365; (TS23, western) PMID:21741365; 4 more
- Kcnh6: (TS19, RNA in situ) PMID:14643686; (TS28, RNA in situ) PMID:14643686
- Sphk1: (TS28, northern) PMID:10751414
- Baiap2: (TS28, western) PMID:28067313
- Usp3: (TS28, knock-in reporter) PMID:24194600
- Npas4: (TS17, RNA in situ) PMID:24887558; (TS28, RNA in situ) PMID:24952961; 3 more
- Rtn4rl2: (TS28, RT-PCR) PMID:14664809; (TS21, RT-PCR) PMID:14664809; 2 more
- Selenoh: (TS28, western) PMID:17337453; (TS28, northern) PMID:17337453
- Neto2 (neuropilin (NRP) and tolloid (TLL)-like 2): (TS28, northern) PMID:15464227
- Glud1: (TS28, western) PMID:26443267
- Glb1: (TS24, RT-PCR) PMID:17883393; (TS27, RT-PCR) PMID:17883393; 4 more
- Slc25a3: (TS28, RT-PCR) PMID:25313962
- Zc3h11a: (TS26, western) PMID:38331934; (TS22, western) PMID:38331934; 2 more
- Wnt11: (TS28, RNA in situ) PMID:24952961; (TS21, RNA in situ) PMID:24952961; 4 more
- Cast (calpastatin): (TS28, knock-in reporter) PMID:24194600
- Irf9: (TS28, RT-PCR)
- Fgf1: (TS24, RNA in situ) PMID:24952961; (TS24, RNA in situ) PMID:8883961; 11 more
- Mir96: (TS28, RT-PCR) PMID:17597072
- Tnrc6c: (TS21, RT-PCR) PMID:16033648; (TS27, RT-PCR) PMID:16033648
- Rras2: (TS28, RT-PCR) PMID:22535521; (TS28, western) PMID:16980617
- Pik3r2: (TS21, northern) PMID:7542745; (TS28, northern) PMID:7542745; 1 more
- Gmfb: (TS28, northern) PMID:11435704
- 1700003F12Rik: (TS28, knock-in reporter) PMID:24194600
- Slitrk6: (TS28, northern) PMID:14550773
- Dus2: (TS21, RT-PCR) PMID:16033648; (TS27, RT-PCR) PMID:16033648
- Rbm17: (TS21, RT-PCR) PMID:16033648; (TS27, RT-PCR) PMID:16033648
- Dusp6: (TS19, RNA in situ) PMID:24952961; (TS26, RNA in situ) PMID:24952961; 4 more
- Psmc6: (TS28, knock-in reporter) PMID:24194600
- Mir449a: (TS28, RT-PCR) PMID:24982181; (TS25, northern) PMID:19056356; 5 more
- S100a10: (TS21, RNA in situ) PMID:24952961; (TS26, RNA in situ) PMID:24952961; 3 more
- Ggnbp2: (TS28, RT-PCR) PMID:8842733; (TS26, RT-PCR) PMID:8842733
- D630029K05Rik (RIKEN cDNA D630029K05 gene): (TS28, RT-PCR) PMID:29716997
- Irs4: (TS22, RT-PCR) PMID:28821740; (TS22, RT-PCR) PMID:19164599; 8 more
- Rangap1: (TS28, northern) PMID:8314081; (TS23, RNA in situ) PMID:21267068
- Btbd3: (TS28, knock-in reporter) PMID:24194600
- Ncor2: (TS24, RNA in situ) PMID:24952961; (TS19, RNA in situ) PMID:24952961; 5 more
- Cenps: (TS28, knock-in reporter) PMID:24194600
- Cc2d1a (coiled-coil and C2 domain containing 1A): (TS24, RNA in situ) PMID:16033914; (TS28, RNA in situ) PMID:16033914; 1 more
- Mir337: (TS27, RT-PCR) PMID:19264764
- Wnt9b: (TS28, RNA in situ) PMID:24952961; (TS26, RNA in situ) PMID:24952961; 4 more
- Rps6: (TS28, western) PMID:28934393; (TS28, western) PMID:33100228; 2 more
- Rlbp1: (TS28, knock-in reporter) PMID:24194600
- Nsf: (TS20, RNA in situ) PMID:8013662; (TS27, western) PMID:37113766; 6 more
- Pbx2: (TS24, RNA in situ) PMID:24952961; (TS28, RNA in situ) PMID:24952961; 4 more
- Ssh2: (TS28, western) PMID:18442045; (TS28, RNA in situ) PMID:18442045; 4 more
- Nek11: (TS28, knock-in reporter) PMID:24194600
- Spag9: (TS26, northern) PMID:12897243
- Ncoa1: (TS24, RNA in situ) PMID:24952961; (TS26, RNA in situ) PMID:24952961; 3 more
- Vps26b: (TS17, RNA in situ) PMID:16190980; (TS19, RNA in situ) PMID:16190980; 1 more
- Amh: (TS28, RNase protection) PMID:8541848
- Pou3f4: (TS26, RNA in situ) PMID:24952961; (TS21, RNA in situ) PMID:24952961; 5 more
- Dbn1: (TS27, RT-PCR) PMID:24814707; (TS28, western) PMID:26972007; 9 more
- Snx27 (sorting nexin family member 27): (TS28, knock-in reporter) PMID:24194600
- Phf14: (TS28, northern) PMID:22730381
- Prdx2: (TS28, RT-PCR) PMID:9714804; (TS28, RT-PCR); 5 more
- Etv3 (ets variant 3): (TS28, RNA in situ) PMID:24952961
- Sgip1: (TS23, RNA in situ) PMID:21267068; (TS28, knock-in reporter) PMID:24194600
- Ptprb: (TS28, northern) PMID:10557082; (TS28, RT-PCR) PMID:10557082
- Tead2: (TS23, RNA in situ) PMID:9502435; (TS27, northern) PMID:7629195; 9 more
- Ptpn18: (TS28, northern) PMID:8875997; (TS28, RT-PCR)
- Abca1 (ATP-binding cassette, sub-family A member 1): (TS28, knock-in reporter) PMID:24194600; (TS23, RNA in situ) PMID:21267068; 3 more
- Stxbp5l: (TS28, knock-in reporter) PMID:24194600
- Tlr5: (TS27, RT-PCR) PMID:16033648; (TS27, RT-PCR) PMID:22666391; 7 more
- Zfp503: (TS26, RNA in situ) PMID:21945624
- Trim13: (TS25, RNA in situ) PMID:15188451; (TS22, RNA in situ) PMID:15188451
- Mpzl2: (TS28, RNase protection) PMID:9585423
- Osbpl6: (TS26, western) PMID:30028970; (TS27, western) PMID:30028970; 2 more
- Pde4dip: (TS28, knock-in reporter) PMID:24194600
- Cacna1e: (TS28, RT-PCR) PMID:12060068
- Gpc5: (TS28, RT-PCR) PMID:12761845
- Ndst1: (TS28, RT-PCR) PMID:11087757
- Irak2: (TS28, knock-in reporter) PMID:24194600
- Tmem132a: (TS28, knock-in reporter) PMID:24194600; (TS17, RNA in situ) PMID:35950911; 1 more
- Tsc22d1 (TSC22 domain family, member 1): (TS21, RNA in situ) PMID:24952961; (TS17, RNA in situ) PMID:24146773; 5 more
- Casp12: (TS28, RT-PCR)
- Naip1: (TS28, RT-PCR) PMID:11030753; (TS17, RNA in situ) PMID:11930148
- Ethe1: (TS28, knock-in reporter) PMID:24194600
- Pde1b: (TS28, knock-in reporter); (TS28, RT-PCR)
- Mafb (MAF bZIP transcription factor B): (TS19, RT-PCR) PMID:19164599; (TS22, RT-PCR) PMID:19164599; 1 more
- Prmt8: (TS27, western) PMID:19576965; (TS21, RT-PCR) PMID:16033648; 5 more
- Gpr37l1: (TS26, RT-PCR) PMID:34248495; (TS28, RNA in situ) PMID:24952961
- Syt10: (TS24, RNA in situ) PMID:24952961; (TS26, RNA in situ) PMID:24952961; 2 more
- Rack1: (TS25, RNA in situ) PMID:14651920; (TS21, RNA in situ) PMID:14651920; 6 more
- Hipk2: (TS28, northern) PMID:11078605; (TS28, RT-PCR) PMID:11798164; 3 more
- Copg2: (TS19, RNA in situ) PMID:24952961; (TS21, RNA in situ) PMID:24952961; 3 more
- Zfp568: (TS21, western) PMID:23071813; (TS22, western) PMID:23071813; 5 more
- Bhlhe40: (TS28, northern) PMID:17502421; (TS28, knock-in reporter) PMID:24194600; 5 more
- Abcb1a (ATP-binding cassette, sub-family B member 1A): (TS22, RNA in situ) PMID:15582152; (TS28, western) PMID:11803178; 14 more
- Nkx1-1: (TS26, RNA in situ) PMID:24952961; (TS28, RNA in situ) PMID:24952961; 3 more
- Slc36a2: (TS28, RT-PCR) PMID:31202927
- Grik3: (TS19, RNA in situ) PMID:24952961; (TS24, RNA in situ) PMID:24952961; 4 more
- Kcnj11: (TS28, knock-in reporter) PMID:24194600
- Zmiz1: (TS19, RNA in situ) PMID:18053775; (TS21, RNA in situ) PMID:18053775; 1 more
- D11Pas73: (TS28, RT-PCR) PMID:12383505
- Hba: (TS28, northern) PMID:8838797
- Cdc20: (TS28, knock-in reporter) PMID:24194600; (TS27, western) PMID:34942119; 3 more
- Trp53inp2: (TS17, RNA in situ) PMID:17238154
- Nudt11: (TS23, RNA in situ) PMID:21267068
- Gpatch4: (TS27, RT-PCR) PMID:16033648; (TS21, RT-PCR) PMID:16033648
- Myef2: (TS27, RT-PCR) PMID:16033648; (TS21, RT-PCR) PMID:16033648
- Ca2: (TS19, RNA in situ) PMID:24952961; (TS24, RNA in situ) PMID:24952961; 4 more
- Dcaf7: (TS24, RNA in situ) PMID:24952961; (TS26, RNA in situ) PMID:24952961; 3 more
- Ndst4: (TS26, RNA in situ) PMID:24952961; (TS21, RNA in situ) PMID:24952961; 4 more
- Cers5: (TS28, knock-in reporter) PMID:24194600; (TS26, RNA in situ) PMID:24952961; 1 more
- Kansl2: (TS22, western) PMID:32541879
- Slc20a2: (TS28, knock-in reporter) PMID:24194600
- Dbpht2: (TS28, northern) PMID:12684778
- Rara: (TS28, western) PMID:8174226; (TS28, western) PMID:1322315; 16 more
- Nsg1: (TS22, RNA in situ) PMID:15582152; (TS24, RNA in situ) PMID:15582152; 2 more
- Thoc2: (TS27, western) PMID:38331934; (TS26, western) PMID:38331934; 3 more
- Ddx6: (TS17, RNA in situ) PMID:15979417
- Ahi1: (TS28, western) PMID:18785627; (TS24, western) PMID:18785627; 11 more
- Nlgn3 (neuroligin 3): (TS28, RT-PCR) PMID:17540781
- Tyr: (TS21, western) PMID:8901055; (TS19, western) PMID:8901055; 3 more
- Nemf: (TS28, knock-in reporter) PMID:24194600
- Ccnb1ip1: (TS28, RT-PCR) PMID:17784788
- Tmem252: (TS23, RNA in situ) PMID:21267068
- Pcp4 (Purkinje cell protein 4): (TS26, RT-PCR) PMID:8914602; (TS24, RNA in situ) PMID:24952961; 12 more
- Tcf19: (TS28, RT-PCR) PMID:23860123
- Epha4: (TS27, immunohistochemistry) PMID:9789074; (TS19, RNA in situ) PMID:7609620; 13 more
- Hs3st4: (TS24, RNA in situ) PMID:24952961; (TS26, RNA in situ) PMID:24952961; 2 more
- Abcd1: (TS28, northern) PMID:10504404; (TS26, northern) PMID:10504404; 1 more
- Glmp: (TS28, northern) PMID:11444019
- Kcnk1: (TS28, northern) PMID:9559671; (TS27, northern) PMID:9559671
- Pcsk5: (TS28, knock-in reporter) PMID:24194600; (TS28, RT-PCR) PMID:16163737
- AA465934: (TS28, RT-PCR) PMID:12383505
- Ptger2: (TS28, RT-PCR)
- Acly: (TS22, western) PMID:23000407; (TS23, knock-in reporter) PMID:14662765; 6 more
- Nubp2: (TS28, northern) PMID:10486206
- Noc2l: (TS28, RT-PCR) PMID:16322561
- Abcg4: (TS28, RT-PCR) PMID:12137944
- Ly6g5c: (TS28, RT-PCR) PMID:12079290
- Abca2: (TS21, RNA in situ) PMID:24952961; (TS19, RNA in situ) PMID:24952961; 3 more
- Cplx3 (complexin 3): (TS26, RT-PCR) PMID:34248495
- Zfp811: (TS23, RNA in situ) PMID:21267068
- Zcwpw1: (TS28, RT-PCR) PMID:31453335
- Nono: (TS21, RT-PCR) PMID:16033648
- Ap3m2: (TS23, RNA in situ) PMID:21267068
- Arrb2: (TS28, knock-in reporter) PMID:24194600
- F2rl1: (TS28, RT-PCR) PMID:20152175
- Prkab2 (protein kinase, AMP-activated, beta 2 non-catalytic subunit): (TS26, northern) PMID:10098881; (TS22, northern) PMID:10098881; 4 more
- Prdm9: (TS21, immunohistochemistry) PMID:32000999; (TS17, immunohistochemistry) PMID:32000999
- Epha3: (TS20, RNA in situ) PMID:23749471; (TS24, RNA in situ) PMID:24952961; 9 more
- S1pr4: (TS28, RT-PCR)
- Slc17a5 (solute carrier family 17 (anion/sugar transporter), member 5): (TS28, immunohistochemistry) PMID:16023578; (TS21, immunohistochemistry) PMID:16023578; 2 more
- D11Pas78: (TS28, RT-PCR) PMID:12383505
- Tlr1: (TS22, RT-PCR) PMID:22666391; (TS27, RT-PCR) PMID:22666391; 6 more
- Mapk8ip1 (mitogen-activated protein kinase 8 interacting protein 1): (TS28, western) PMID:11390367; (TS28, northern) PMID:9235893; 6 more
- Skint11: (TS28, RT-PCR) PMID:18408721
- Napb (N-ethylmaleimide sensitive fusion protein attachment protein beta): (TS23, northern) PMID:8013662; (TS27, northern) PMID:8013662; 5 more
- Pias1: (TS28, RT-PCR) PMID:10854042
- Ntf5: (TS27, RT-PCR) PMID:14507777
- Tmem120a: (TS23, RNA in situ) PMID:21267068
- Pomgnt2: (TS22, RNA in situ) PMID:22958903
- Ddost: (TS28, knock-in reporter) PMID:24194600
- Gyg1: (TS28, knock-in reporter) PMID:24194600
- Spry2 (sprouty RTK signaling antagonist 2): (TS28, northern) PMID:10074434; (TS28, northern) PMID:10498682
- Asxl2: (TS28, northern) PMID:16412590
- Lrp1b (low density lipoprotein-related protein 1B): (TS28, RT-PCR) PMID:15963947
- Gan: (TS23, western) PMID:21486449; (TS28, western) PMID:21486449; 2 more
- Sptbn1: (TS28, northern) PMID:1467942; (TS22, RNA in situ) PMID:21122108; 2 more
- Pelo: (TS28, western) PMID:30707697
- Lpcat3: (TS26, RT-PCR) PMID:25898003
- Calhm2: (TS28, RT-PCR) PMID:22723178; (TS27, RT-PCR) PMID:22723178; 3 more
- Fhit: (TS28, western) PMID:16864578
- Cybrd1: (TS28, knock-in reporter) PMID:24194600
- Pomgnt1: (TS21, RNA in situ) PMID:24952961; (TS24, RNA in situ) PMID:24952961; 5 more
- Gnb1: (TS28, RT-PCR); (TS27, RT-PCR) PMID:20186915; 1 more
- Fitm2: (TS28, knock-in reporter) PMID:24194600
- Rbms2: (TS27, RT-PCR) PMID:16033648; (TS21, RT-PCR) PMID:16033648
- Eif4a1: (TS21, RT-PCR) PMID:16033648; (TS27, RT-PCR) PMID:16033648
- Rpgrip1l: (TS21, RT-PCR) PMID:18256137
- Septin2: (TS27, western) PMID:11739749; (TS28, western) PMID:11739749; 8 more
- Slc35a2: (TS28, northern) PMID:10578063
- Dync2li1: (TS20, RT-PCR) PMID:29298325
- Bex6: (TS28, knock-in reporter) PMID:24194600
- Zfp871: (TS28, knock-in reporter) PMID:24194600
- Slc12a5: (TS28, western) PMID:31910261; (TS28, RNA in situ) PMID:17715129; 11 more
- Mmachc: (TS23, RT-PCR) PMID:34702858; (TS18, RT-PCR) PMID:34702858; 4 more
- Postn: (TS26, immunohistochemistry) PMID:18040074; (TS24, immunohistochemistry) PMID:18040074; 6 more
- Mdh2: (TS21, RNA in situ) PMID:24952961; (TS24, RNA in situ) PMID:24952961; 3 more
- Dusp8: (TS20, RT-PCR) PMID:12589428
- Nr1d2: (TS28, RNA in situ) PMID:24952961; (TS24, RNA in situ) PMID:24952961; 3 more
- Rbms3: (TS28, RT-PCR) PMID:22372950; (TS21, RT-PCR) PMID:16033648; 1 more
- Hnrnpm: (TS21, RT-PCR) PMID:16033648; (TS27, RT-PCR) PMID:16033648; 1 more
- Wnt16: (TS28, RNA in situ) PMID:24952961
- Pax6: (TS17, RT-PCR) PMID:28340616; (TS17, RNA in situ) PMID:9108373; 27 more
- Kctd12: (TS19, RNA in situ) PMID:24952961; (TS21, RNA in situ) PMID:24952961; 7 more
- Crip2: (TS28, western) PMID:21601656
- Flrt2: (TS27, western) PMID:21673655; (TS28, western) PMID:21673655; 4 more
- Tcp1: (TS28, northern) PMID:9268631; (TS28, northern) PMID:1383093
- Prkcg: (TS28, western) PMID:8922669; (TS28, western) PMID:8948582; 5 more
- Agpat1: (TS28, knock-in reporter) PMID:24194600
- Zic2: (TS24, RNA in situ) PMID:24952961; (TS24, northern) PMID:8557628; 11 more
- Mlf1: (TS28, western) PMID:15116101
- Tcof1: (TS28, RT-PCR) PMID:9158147; (TS28, northern) PMID:9299440
- Zscan10: (TS28, RT-PCR) PMID:17628018; (TS20, RNA in situ) PMID:25111779
- Angptl4: (TS28, northern) PMID:10698685; (TS28, northern) PMID:10866690; 7 more
- Serpina9: (TS28, RNA in situ) PMID:24952961
- Ogt: (TS28, western) PMID:22314054; (TS28, western) PMID:33610549; 2 more
- Tfdp2: (TS21, RNA in situ) PMID:24952961; (TS23, western) PMID:15282318; 5 more
- Sin3a: (TS17, RT-PCR) PMID:27399968; (TS23, RT-PCR) PMID:27399968; 8 more
- Styk1: (TS26, RNA in situ) PMID:24952961; (TS28, RNA in situ) PMID:24952961
- Acvr1: (TS24, RNA in situ) PMID:24952961; (TS28, RNA in situ) PMID:24952961; 4 more
- Zbtb43 (zinc finger and BTB domain containing 43): (TS28, knock-in reporter) PMID:24194600
- Efnb3: (TS21, RNA in situ) PMID:24952961; (TS23, northern) PMID:8808709; 5 more
- Kcnd2: (TS24, RT-PCR) PMID:24658003; (TS24, RT-PCR) PMID:16923961; 6 more
- Gm13855: (TS28, RT-PCR) PMID:29716997
- Wnt7a: (TS27, RT-PCR) PMID:9769174; (TS28, RT-PCR); 1 more
- Spin1: (TS28, knock-in reporter) PMID:24194600
- Ung: (TS28, northern) PMID:10871356
- Dact2: (TS28, knock-in reporter) PMID:24194600; (TS28, RT-PCR) PMID:16881060; 1 more
- Eif2s1: (TS22, immunohistochemistry) PMID:39747033; (TS28, western) PMID:18996085
- Arid3a: (TS28, knock-in reporter) PMID:24194600
- Gnas: (TS28, northern) PMID:20427744; (TS27, RT-PCR) PMID:20427744; 1 more
- Dact1: (TS22, RNA in situ) PMID:16881060; (TS24, RNA in situ) PMID:24952961; 7 more
- Cadps: (TS28, RT-PCR) PMID:17984325; (TS28, immunohistochemistry) PMID:16506193; 4 more
- Sf3b3: (TS27, RT-PCR) PMID:16033648; (TS21, RT-PCR) PMID:16033648
- Tlx1: (TS28, RNA in situ) PMID:24952961; (TS17, RNA in situ) PMID:7747804; 4 more
- Mark3: (TS28, northern) PMID:8346215
- Iqgap2: (TS28, northern) PMID:15457341; (TS28, knock-in reporter) PMID:24194600
- Gpr87 (G protein-coupled receptor 87): (TS28, knock-in reporter) PMID:24194600
- Syn1: (TS28, RT-PCR) PMID:15653675; (TS22, western) PMID:9096149; 14 more
- Carm1: (TS24, western) PMID:35736367; (TS19, RNA in situ) PMID:24146773; 5 more
- Cct8: (TS28, RT-PCR) PMID:12466854; (TS17, RNA in situ) PMID:12466854
- Fam20a: (TS28, knock-in reporter) PMID:24194600
- Mir449b: (TS28, RT-PCR) PMID:24982181
- Kcne2: (TS17, RNA in situ) PMID:12466854; (TS28, RT-PCR) PMID:12466854
- Myoc: (TS28, RNA in situ) PMID:24952961; (TS28, northern) PMID:10320784; 1 more
- Prrc2c: (TS22, RNA in situ) PMID:15582152; (TS24, RNA in situ) PMID:15582152
- Krt4: (TS22, RNA in situ) PMID:34518561; (TS28, RNA in situ) PMID:34518561
- Ppp1r3b: (TS28, northern) PMID:16949035
- Nt5e: (TS28, RT-PCR)
- Whamm: (TS28, knock-in reporter) PMID:24194600
- Mir151: (TS28, RT-PCR) PMID:17597072
- Bbx (bobby sox HMG box containing): (TS26, RNA in situ) PMID:24952961; (TS24, RNA in situ) PMID:24952961; 4 more
- Snap29: (TS28, western) PMID:16621800
- Caprin1: (TS25, western) PMID:32434143
- Tasor: (TS22, RNA in situ) PMID:15582152; (TS24, RNA in situ) PMID:15582152
- A4galt (alpha 1,4-galactosyltransferase): (TS28, knock-in reporter) PMID:24194600
- Mir9-2: (TS24, RT-PCR) PMID:25209608; (TS21, northern) PMID:15845075; 10 more
- Aff4 (AF4/FMR2 family, member 4): (TS28, RT-PCR) PMID:11923441; (TS28, northern) PMID:16024815
- Becn1: (TS26, RT-PCR) PMID:26235979; (TS28, RT-PCR) PMID:26235979
- Daglb: (TS23, RNA in situ) PMID:21267068
- Sstr2: (TS28, western) PMID:22986312; (TS19, RNA in situ) PMID:24952961; 7 more
- Csf3r: (TS27, RT-PCR) PMID:18371196; (TS26, RT-PCR) PMID:18371196; 2 more
- Tlr2: (TS25, RT-PCR) PMID:22666391; (TS24, RT-PCR) PMID:22666391; 14 more
- Ube2e1: (TS21, RT-PCR) PMID:22783725; (TS24, RNA in situ) PMID:22783725; 8 more
- Col6a4: (TS26, RNA in situ) PMID:21057832; (TS27, RT-PCR) PMID:18276594; 2 more
- Ncbp3: (TS28, knock-in reporter) PMID:24194600
- Tmem14a: (TS28, knock-in reporter) PMID:24194600
- Ipmk: (TS22, RNA in situ) PMID:21122108
- Mcph1: (TS28, RT-PCR) PMID:21947081
- Cnot2 (CCR4-NOT transcription complex, subunit 2): (TS23, western) PMID:21741365; (TS25, western) PMID:21741365; 3 more
- Bloc1s6 (biogenesis of lysosomal organelles complex-1, subunit 6, pallidin): (TS21, RNA in situ) PMID:24952961; (TS26, RNA in situ) PMID:24952961; 4 more
- Syn3: (TS28, knock-in reporter) PMID:24194600
- Meg3 (maternally expressed 3): (TS21, RT-PCR) PMID:34248495; (TS22, RNA in situ) PMID:16342203; 11 more
- Tcaf1: (TS23, RNA in situ) PMID:21267068
- Bcl11b: (TS21, RNA in situ) PMID:24952961; (TS28, RNA in situ) PMID:24952961; 9 more
- Irx6: (TS26, RNA in situ) PMID:24952961; (TS28, RNA in situ) PMID:24952961; 1 more
- Gpr6: (TS26, RNA in situ) PMID:24952961; (TS28, RNA in situ) PMID:24952961; 4 more
- Kif3c: (TS23, RNA in situ) PMID:21267068; (TS28, knock-in reporter) PMID:24194600
- Tpgs2: (TS28, knock-in reporter) PMID:24194600; (TS23, RNA in situ) PMID:21267068
- Dhrs3 (dehydrogenase/reductase 3): (TS24, RNA in situ) PMID:9853961
- Nrsn1: (TS28, knock-in reporter) PMID:24194600; (TS23, RNA in situ) PMID:21267068; 1 more
- Alb: (TS28, immunohistochemistry) PMID:32895288
- Cry2: (TS22, RT-PCR) PMID:20168089; (TS23, western) PMID:41501308; 3 more
- Aph1a (aph1 homolog A, gamma secretase subunit): (TS24, RNA in situ) PMID:24952961; (TS26, RNA in situ) PMID:24952961; 4 more
- Isl2: (TS28, RNA in situ) PMID:24952961; (TS26, RNA in situ) PMID:24952961; 4 more
- F3 (coagulation factor III, tissue factor): (TS23, RNA in situ) PMID:8686734; (TS21, immunohistochemistry) PMID:8686734; 1 more
- Dtx2: (TS28, RNA in situ) PMID:24952961; (TS24, RNA in situ) PMID:24952961; 3 more
- Mir125b-2: (TS20, northern) PMID:15845075; (TS24, northern) PMID:15845075; 5 more
- Rpl17 (ribosomal protein L17): (TS28, RT-PCR) PMID:32299058
- Icam5: (TS26, RNA in situ) PMID:24952961; (TS28, RNA in situ) PMID:24952961; 1 more
- Ncam1: (TS20, western) PMID:8612964; (TS27, western) PMID:1723996; 28 more
- Dnajc9: (TS28, knock-in reporter) PMID:24194600
- Tbx3: (TS28, northern) PMID:7920656
- Nubp1: (TS28, northern) PMID:10486206
- Pabpc5: (TS27, RT-PCR) PMID:16033648; (TS21, RT-PCR) PMID:16033648
- Mcl1: (TS28, RT-PCR)
- Plekha3: (TS28, knock-in reporter) PMID:24194600
- Cacna1c: (TS26, western) PMID:21224388; (TS28, western) PMID:19723630; 3 more
- Neurod1: (TS27, northern) PMID:8660336; (TS26, northern) PMID:8660336; 17 more
- Ndp: (TS22, RNA in situ) PMID:8789439; (TS20, RNA in situ) PMID:8789439; 2 more
- Plxnc1: (TS19, RNA in situ) PMID:24952961; (TS24, RNA in situ) PMID:24952961; 3 more
- Hmox1: (TS23, RNA in situ) PMID:21267068; (TS26, western) PMID:37480265; 2 more
- Eomes: (TS22, RT-PCR) PMID:10407135; (TS28, knock-in reporter) PMID:24194600; 24 more
- Fanca (Fanconi anemia, complementation group A): (TS28, northern) PMID:11918676; (TS28, northern) PMID:10936049; 2 more
- Lsamp: (TS28, RNA in situ) PMID:24633737
- Agtr2: (TS25, northern) PMID:7728985; (TS26, northern) PMID:7728985; 5 more
- Grk4: (TS26, RNA in situ) PMID:24952961; (TS28, RNA in situ) PMID:24952961
- Tpsab1: (TS28, RT-PCR); (TS28, RT-PCR) PMID:14583634
- Serpinf1: (TS17, immunohistochemistry) PMID:31028961
- Prok2: (TS28, RT-PCR) PMID:12746324
- Ebf1: (TS18, immunohistochemistry) PMID:8756438; (TS28, RNA in situ) PMID:24952961; 6 more
- Hgfac: (TS28, RNA in situ) PMID:24952961; (TS21, RNA in situ) PMID:24952961; 2 more
- Mmp15: (TS28, knock-in reporter) PMID:24194600
- G2e3: (TS20, knock-in reporter) PMID:18511420
- Sem1: (TS28, RT-PCR)
- Map1b: (TS27, western) PMID:11581286; (TS23, RNA in situ) PMID:21267068; 7 more
- Fgfr3 (fibroblast growth factor receptor 3): (TS21, RNA in situ) PMID:24952961; (TS19, RNA in situ) PMID:24952961; 8 more
- Memo1: (TS27, RT-PCR) PMID:12466855; (TS17, RNA in situ) PMID:12466854; 2 more
- Tfeb: (TS28, knock-in reporter) PMID:24194600; (TS28, northern) PMID:9806910; 1 more
- Gdf1: (TS26, RNA in situ) PMID:24952961; (TS26, northern) PMID:2034669; 8 more
- Ing3 (inhibitor of growth family, member 3): (TS17, immunohistochemistry) PMID:31905726; (TS17, western) PMID:31905726
- Dmrt3: (TS28, RNA in situ) PMID:24952961; (TS24, RNA in situ) PMID:24952961; 5 more
- Slc29a4: (TS28, RNA in situ) PMID:17408864; (TS28, RNA in situ) PMID:24952961; 7 more
- Cplx1 (complexin 1): (TS23, RNA in situ) PMID:21267068
- Ly6g6c: (TS28, RT-PCR) PMID:12079290
- Hbb-y: (TS28, RT-PCR) PMID:16059910
- Rhod: (TS28, RT-PCR)
- Sike1: (TS25, western) PMID:39417621; (TS23, RNA in situ) PMID:21267068
- Cyp8b1: (TS28, RT-PCR) PMID:12745259
- 2510002D24Rik: (TS19, RT-PCR) PMID:29571919; (TS21, RT-PCR) PMID:29571919; 2 more
- Sfmbt2: (TS28, RT-PCR) PMID:17302988
- Eif2b4: (TS28, knock-in reporter) PMID:24194600
- Cpxm1 (carboxypeptidase X, M14 family member 1): (TS28, northern) PMID:10073577
- Mga: (TS26, RNA in situ) PMID:24952961; (TS21, RNA in situ) PMID:24952961; 6 more
- Cdh7: (TS19, RNA in situ) PMID:24952961; (TS28, RNA in situ) PMID:24952961; 6 more
- Csnk1e: (TS26, RNA in situ) PMID:24952961; (TS23, RNA in situ) PMID:21267068; 4 more
- Gmnc: (TS28, RT-PCR) PMID:24982181; (TS17, RNA in situ) PMID:26882546
- Npm1: (TS21, RT-PCR) PMID:30553452; (TS27, RNA in situ) PMID:14651920; 3 more
- Ly6g5b: (TS28, RT-PCR) PMID:12079290
- Snhg14 (small nucleolar RNA host gene 14): (TS27, northern) PMID:18166085; (TS28, northern) PMID:18166085; 3 more
- Tbx15: (TS24, RNA in situ) PMID:24952961; (TS17, RNA in situ) PMID:24146773; 4 more
- H4c12: (TS28, RT-PCR) PMID:21605641; (TS27, RT-PCR) PMID:21605641
- Camk1d (calcium/calmodulin-dependent protein kinase ID): (TS28, RNA in situ) PMID:17056143
- Usp22 (ubiquitin specific peptidase 22): (TS28, knock-in reporter) PMID:24194600; (TS28, RT-PCR) PMID:30718289; 3 more
- Zrsr2: (TS27, RT-PCR) PMID:16033648; (TS28, RT-PCR)
- Parva: (TS28, northern) PMID:11171322
- Epb41l1: (TS28, knock-in reporter) PMID:24194600
- Eps8: (TS24, RNA in situ) PMID:14565974; (TS28, northern) PMID:14565974
- Eif4g3 (eukaryotic translation initiation factor 4 gamma, 3): (TS27, RNA in situ) PMID:14651920; (TS25, RNA in situ) PMID:14651920; 1 more
- Commd7: (TS28, northern) PMID:12801642
- Prr35: (TS28, knock-in reporter) PMID:24194600
- Cib2: (TS28, RT-PCR) PMID:18611855; (TS28, northern) PMID:18611855; 2 more
- Pappa2: (TS26, RNA in situ) PMID:24952961; (TS28, RNA in situ) PMID:24952961; 2 more
- Pigq: (TS28, knock-in reporter) PMID:24194600
- Slc35e2: (TS28, knock-in reporter) PMID:24194600
- H2-M3: (TS22, RT-PCR) PMID:18416856
- Aurka: (TS28, northern) PMID:9205101
- Gtf3a: (TS23, RNA in situ) PMID:21267068
- Crabp2: (TS22, RNase protection) PMID:1334737; (TS20, RNA in situ) PMID:1333403; 1 more
- Syt5: (TS23, RNA in situ) PMID:21267068
- Ift80: (TS21, RT-PCR) PMID:34093381
- Egln2: (TS22, RNA in situ) PMID:26972007
- Has3: (TS28, knock-in reporter) PMID:24194600
- Tfdp1: (TS23, western) PMID:15282318; (TS17, RNA in situ) PMID:9376316; 8 more
- Gmppb: (TS21, RNA in situ) PMID:38419795; (TS21, western) PMID:38419795; 4 more
- Slc27a4: (TS28, northern) PMID:9671728
- Cdkn1c: (TS21, immunohistochemistry) PMID:11218061; (TS28, northern) PMID:7729684; 11 more
- Cep120: (TS23, RNA in situ) PMID:21267068

Structure: brain
Identifier: EMAPA:16894
Parent terms: is a organ; part of central nervous system; part of head
Child terms with annotated genes: forebrain (9265); hindbrain (7018); midbrain (5710); brain venous system (4); brain meninges (305); brain ventricle (649); brain floor plate (10); brainstem (2765); brain ventricular layer (3784); brain marginal layer (11); brain mantle layer (42); choroid plexus (2708); brain subventricular zone (1341); midbrain-hindbrain junction (202); brain blood vessel (87); brain ependyma (126); brain gray matter (7433); brain vascular element (180); brain white matter (337); circumventricular organ (13); forebrain-midbrain boundary region (1002); brain roof plate (1935); brain ventricle and choroid plexus (2866); neuromere (282)
